mrna destabilization
Homo sapiens, Harmonizome dataset GO Biological Process Annotations 2015

Any process that decreases the stability of an mRNA molecule, making it more vulnerable to degradative processes. Messenger RNA is the intermediate molecule between DNA and protein. It includes UTR and coding sequences. It does not contain introns. (Gene Ontology, GO_0061157)

Link: http://amigo.geneontology.org/amigo/term/GO:0061157
Set type: biological process

Genes (7):
- QKI (QKI, KH domain containing RNA binding)
- METTL3 (methyltransferase 3, N6-adenosine-methyltransferase complex catalytic subunit)
- METTL14 (methyltransferase 14, N6-adenosine-methyltransferase non-catalytic subunit)
- MEX3D (mex-3 RNA binding family member D)
- CNOT6L (CCR4-NOT transcription complex subunit 6 like)
- TRIM71 (tripartite motif containing 71)
- CPEB3 (cytoplasmic polyadenylation element binding protein 3)
